Organism: Mus musculus
Source: MSigDB 2026.2.Mm, Reactome pathways

Members (14):
Bmp1, Col4a1, Col4a2, Col4a5, Col4a6, Lox, Loxl1, Loxl2, Loxl3, Loxl4, Pcolce, Pxdn, Tll1, Tll2

Gene set: REACTOME_CROSSLINKING_OF_COLLAGEN_FIBRILS
Crosslinking of collagen fibrils
Exact source: R-MMU-2243919
